# regulation of ARF protein signal transduction

Organism: Schizosaccharomyces pombe
Source: Gene Ontology annotations
Aspect: biological process
Evidence codes: IEA electronic annotation

Any process that modulates the frequency, rate or extent of ARF protein signal transduction.

Genes annotated directly: involved in, IEA (7):
sec72, sec73, sec74, syt22, sec71, gea1, spo7

Identifier: GO:0032012
Parent terms: is a regulation of small GTPase mediated signal transduction
Regulates: regulates ARF protein signal transduction
